Organism: Homo sapiens
Source: miEAA, miRPathDB GO Molecular function mature

microRNAs (3):
hsa-miR-338-5p, hsa-miR-607, hsa-miR-744-5p

microRNA set: DNA topoisomerase binding
